Gene group: ABI family (ABI)
Organism: Homo sapiens
Source: HGNC gene groups
The ABI family of adaptor proteins play significant roles in actin cytoskeleton organization through participation in the WAVE complex. ABI1 and ABI2, were originally identified as proteins that bind to ABL1 and negatively modulate its transforming activity. The third paralog, ABI3 is more distantly related and does not interact with ABL1. References: PMID:26428302, PMID:22675626.
Identifier: HGNC group 3723

Members (3):
- ABI3 (ABI family member 3)
- ABI2 (abl interactor 2)
- ABI1 (abl interactor 1)
